negative regulation of pancreatic juice secretion (GO:0090188)
Homo sapiens, miEAA, GO Annotations indirect mature

microRNAs (3):
hsa-miR-155-5p hsa-miR-613 hsa-miR-206
